Gene set: PAK2
Species: Homo sapiens
Database: Enrichr library BioPlex 2017
Set type: proteins that physically interact with the named protein or belong to its complex
Resource: http://bioplex.hms.harvard.edu/

Genes (15):
ARHGEF6 FBXO28 FGB FSD1 ICAM1 KIFAP3 LPXN NCK2 OCRL OR10H3 PLK2 RHOJ SNRNP27 SOX2 USP47
